Disease: neurofibrosarcoma
Species: Xenopus tropicalis
Database: Alliance of Genome Resources disease annotations
Description: A malignant tumor that arises from small cutaneous nerves, is locally aggressive, and has a potential for metastasis. Characteristic histopathologic features include proliferating atypical spindle cells with slender wavy and pointed nuclei, hypocellular areas, and areas featuring organized whorls of fibroblastic proliferation. The most common primary sites are the extremities, retroperitoneum, and trunk. These tumors tend to present in childhood, often in association with NEUROFIBROMATOSIS 1. (From DeVita et al., Cancer: Principles & Practice of Oncology, 5th ed, p1662; Mayo Clin Proc 1990 Feb;65(2):164-72)
Identifier: DOID:3512
Synonyms: neurofibrosarcomas; neurogenic sarcoma; neurogenic sarcomas; neurosarcoma
Parent terms: is a fibrosarcoma; is a neurofibroma
Evidence codes: IEA electronic annotation

Associated genes (3):
- mxi1 (MAX interactor 1, dimerization protein): implicated via orthology, IEA based on MXI1 (Hsa)
- vegfa (vascular endothelial growth factor A): marker via orthology, IEA based on VEGFA (Hsa)
- vegfb (vascular endothelial growth factor B): marker via orthology, IEA based on VEGFA (Hsa)
